Organism: Homo sapiens
Source: MSigDB 2026.2.Hs, GO biological process

Members (49):
ABI3, AKT3, ARG2, B2M, BMAL1, CDK6, CGAS, EEF1E1, FBXO5, FZR1, HLA-G, HMGA2, ING2, KIR2DL4, KRAS, MIF, MIR10A, MIR146A, MIR17, MIR20B, MIR217, MIR22, MIR34A, MIR543, MIR590,
MORC3, NEK4, NEK6, NUAK1, PAWR, PLK2, PNPT1, PTEN, RBL1, RSL1D1, SIRT1, SIRT6, SLC6A6, TBX2, TERF2, TERT, TP53, TP63, TWIST1, VASH1, WNT1, YBX1, YPEL3, ZKSCAN3

Set: GOBP_REGULATION_OF_CELLULAR_SENESCENCE
regulation of cellular senescence
Exact source: GO:2000772
